# GO0042742 defense response to bacterium

Organism: Homo sapiens
Source: miEAA, miRWalk GO mature

microRNAs (56):
- hsa-miR-409-3p
- hsa-miR-423-5p
- hsa-miR-129-5p
- hsa-miR-331-3p
- hsa-miR-92a-3p
- hsa-let-7i-5p
- hsa-miR-7-5p
- hsa-miR-615-3p
- hsa-miR-26b-5p
- hsa-miR-193a-3p
- hsa-miR-196a-5p
- hsa-miR-125b-5p
- hsa-miR-215-5p
- hsa-miR-15b-5p
- hsa-miR-99b-3p
- hsa-miR-424-5p
- hsa-miR-103a-3p
- hsa-miR-296-3p
- hsa-miR-16-5p
- hsa-miR-124-3p
- hsa-miR-744-5p
- hsa-miR-520b-3p
- hsa-miR-484
- hsa-let-7i
- hsa-miR-192-5p
- hsa-miR-320b
- hsa-miR-98-5p
- hsa-miR-335-5p
- hsa-let-7e-5p
- hsa-miR-21-5p
- hsa-miR-373-3p
- hsa-miR-31-5p
- hsa-miR-320a-3p
- hsa-miR-29b-3p
- hsa-miR-652-3p
- hsa-miR-193b-3p
- hsa-miR-186-5p
- hsa-miR-93-5p
- hsa-miR-3176
- hsa-let-7b-5p
- hsa-miR-92b-3p
- hsa-let-7a-5p
- hsa-miR-15a-5p
- hsa-miR-146a-5p
- hsa-miR-1-3p
- hsa-miR-106a-5p
- hsa-miR-26a-5p
- hsa-miR-138-5p
- hsa-miR-1292-5p
- hsa-miR-155-5p
- hsa-miR-877-3p
- hsa-miR-324-3p
- hsa-miR-625-5p
- hsa-miR-1180-3p
- hsa-miR-34a-5p
- hsa-miR-145-5p
